HS3ST3B1 (Homo sapiens): relations recorded in curated interaction databases

HS3ST3B1 interacts with ARHGAP40 (BioGRID) [PMID 33961781]; ATL3 (BioGRID) [PMID 33961781]; CCL3 (BioGRID) [PMID 33961781]; FTL (BioGRID) [PMID 33961781]; HLA-DPA1 (IntAct/BioGRID) [PMID 26186194, 28514442, 33961781]; HSPA9 (BioGRID) [PMID 33961781]; ZER1 (BioGRID) [PMID 33961781].